Transcription factor: NKX2-1 (NK2 homeobox 1)
Species: Homo sapiens
Database: DoRothEA, low-confidence levels D and E
Confidence scale: A (highest, curated) to E (lowest, predicted from motifs or co-expression)

Confidence E, negative mode of regulation (2):
STK11, RET

Confidence E, positive mode of regulation (485):
DMRT1, MTHFD2L, HEBP1, EPS8L2, STYXL2, CAMK2G, PDE6B, VILL, SUGP2, CD177, PAIP2B, SH2D3C, BTBD19, CYP11B1, FSTL4, MAP3K7CL, TNFAIP2, DHRS4L2, GTF2A2, IDH3G, PLPP4, KLK3, APBB1, SLC6A12, NUDT16,
SALL3, P3H1, FAM133A, BCAS2, HNRNPCL2, IMP4, MYBPC2, SEPTIN9, ESPNL, NFE2L1, CCDC40, ZEB2, SFTPC, ALAS1, MADCAM1, ADIG, SOD2, CLEC4M, BCL9L, BTRC, NFAM1, IGFN1, MYBPC3, EIF1B, MUC7,
CTSW, TCEAL3, CSTA, CDC23, A4GALT, SFTPA1, FOXG1, KLHDC7A, SYPL2, ENGASE, ASPSCR1, CFAP46, ANKRD2, CHRNA10, TBC1D3L, SLC7A6OS, DDX53, IL21R, MCCD1, DTX2, CKM, BRCC3, CDCA2, IQCF2, GATAD2A,
TCEAL6, SH3BGRL2, FOXA2, LPAR1, ESYT2, CALD1, ITIH1, RPLP0, DHX15, SLC1A6, PCDH17, VMA22, LHX2, SLC13A5, ARPP21, IL18R1, TJP2, DENND3, NRAP, TMEM74B, CAPN8, PDPN, HNRNPF, ACADVL, NXT2,
PDE11A, LCN8, SIRT3, ZFP14, FBXO40, OR13A1, NFATC2IP, SCAF8, TBC1D3H, CATSPERQ, PZP, KPLCE, PTPRM, RMND5B, ADCY5, GABRA6, SLC34A2, ITFG2, HMX2, AP1S2, EDRF1, XIRP2, ACTR3, SSTR2, PPP1R17,
PITX3, BDKRB2, FOXA1, LSMEM2, ARL5C, ZNF565, TPO, FHAD1, LAMP1, CTNNA2, TTPAL, PMEPA1, TH, URI1, CPLX2, CARD10, ARL14, PRSS53, PKNOX1, POP7, OTOF, CMTR2, ACTA1, LIX1, RMI2,
DHRS4, RABL3, TRPV1, SMPX, RUSC1, SLC26A7, PPP1R3G, MAP2, EIF4E3, OR6P1, TRIT1, GATA3, MARK3, NUDT16L1, DBX1, SFTPB, MYH1, LMO3, ARHGAP27, ZFHX3, CLUL1, SLK, SLAIN2, DLX1, MYPN,
BBS7, STK38L, SPTBN1, CEMIP2, RANGRF, USO1, DCAF8L2, MGAT5, CTBP1, SFTA3, CACNG1, WDFY4, DRD3, RAP1GAP, SLN, RFC5, OGDHL, SSPOP, GGA1, METAP1, PHYKPL, LZTS2, KRT2, MYL2, KCTD14,
CHRND, THSD7A, NCS1, WNT7B, CCDC69, TECRL, OSM, C2, DNHD1, PAH, GDF3, EPB41, P2RY12, SCNN1D, ERMARD, ZNF157, MEA1, CSTPP1, RGMA, LORICRIN, SLC24A1, CYP1B1, IYD, CDH23, PPP2R5E,
IL5RA, ZNF398, FANCD2, ANKRD1, MYH2, IHO1, NPBWR2, ECM2, EIF3K, GSK3B, ROR1, MEIS2, CC2D1B, FAAP20, COL6A5, LCE6A, WIF1, LRIT1, ULBP3, BLNK, COA3, MTMR7, CBY2, RBM4, RGS12,
CNTNAP4, CSRP1, SAGE1, ACOX2, SLC22A11, SH2D4B, ABTB1, BCAN, OVOL1, MYH6, NEUROD1, GNA15, ARMC6, SERBP1, C16orf78, GPNMB, TUBGCP2, SLC30A2, AQP4, DEF6, TNRC18, ATM, AJAP1, DUS1L, HLA-DPB1,
KRTDAP, THTPA, LCE1A, PRAME, PIK3AP1, RNF103, HAAO, SFTA2, SUGP1, KATNIP, PLEKHH2, EIF4A2, KCNJ16, MEIS1, ANKRD42, PCP4, MBD5, ESR2, TG, TRIM46, PRSS54, SLC5A1, ZNF704, DSG1, MIER1,
EXOC6, MYH7, CXCL8, NFASC, SLC39A8, FOXP3, NCKAP5L, DGKZ, TM2D1, HIGD1B, ITGAX, PRSS55, SCGB1A1, RIC8A, ATP5PB, PTK2B, DAB2IP, ID4, MB, BTK, EPHB4, PACSIN1, KCTD9, PLEC, PHACTR3,
PLXDC2, FGF16, LRP2, DNAH3, HBEGF, ITPRID2, H2AC8, MSL2, CEACAM6, TXNL4B, ALLC, EFS, COBL, DNAH5, GRIA1, SGSM1, OGA, DEFA1, ZNF793, LCE2B, DCD, PKD1L2, DEFA4, TAS2R41, AOC1,
SCNN1A, CYSRT1, PNOC, MOB3C, CTSE, HERC5, AFP, RPUSD3, MYF6, PNCK, FREM2, SYBU, PPFIBP2, WNT5B, BET1L, GRAMD1B, TSBP1, ARPC3, KANK1, LHX3, RGS10, PSMD12, TMEM125, OTX2, SRPK2,
ABLIM2, HLA-DRB1, TFAP2C, KRT1, BTF3, NEUROD6, SPRR4, BEGAIN, PIM3, DAAM2, NTF4, TIMP2, PYGB, LRRC61, SLC12A3, PGF, TGIF1, CD55, CDK14, HYKK, SCN1A, SFTPA2, ZSCAN16, ZC4H2, TP53BP1,
MKNK1, UGT1A1, LPXN, PPFIA4, NHSL2, DEFA3, HPDL, ZFYVE27, SERPINF2, CSRP3, DPM3, MYL1, ARL17B, ABCA1, RXFP3, CTXN1, SP1, NDUFB3, ADRA2A, SYF2, PPT1, PCDHGA3, DAZAP2, CLCF1, GPRC5A,
PTGER1, ELAVL3, ZIC3, TREX2, SLC52A2, ZFP91, NCOR2, FDX1, NCMAP, NAPB, BRIP1, KLHL11, TEK, CDV3, ALAS2, LMOD2, SLC4A8, TCEAL2, GFAP, TNS3, PYGL, RESP18, FTCD, ERCC3, OTULINL,
ABHD6, SRSF11, SPTAN1, XPO4, ABCA3, SLC5A8, MIOX, FOXE1, GNB1, TTLL3, MLPH, COQ8A, LRRC30, LIMS1, LCA5L, CASP14, SYT9, SURF4, KCNN3, FLG2, TSHR, SDK1, DUS2, CABYR, ACTN2,
MBD6, MS4A15, WDR72, PLA2G4F, ABCC1, MYBPC1, ZNF146, ORC5, ATOH7, MUC15
